Organism: Homo sapiens
Source: miEAA, NPInter mature

microRNAs (30):
hsa-miR-200b-5p hsa-miR-145-3p hsa-miR-33b-3p hsa-miR-301b-3p hsa-miR-214-5p hsa-miR-486-3p hsa-miR-670-5p hsa-miR-3666 hsa-miR-200c-3p hsa-miR-29a-3p hsa-miR-367-3p hsa-miR-130b-3p hsa-miR-542-3p hsa-miR-23c hsa-miR-5195-3p hsa-miR-323a-3p hsa-miR-1272 hsa-miR-130a-3p hsa-miR-4295 hsa-miR-33a-3p hsa-miR-6884-5p hsa-miR-429 hsa-miR-485-3p hsa-miR-92b-3p hsa-miR-370-3p
hsa-miR-490-3p hsa-miR-454-3p hsa-miR-802 hsa-miR-506-3p hsa-miR-301a-3p

microRNA set: FBXO5
